Organism: Canis lupus familiaris
Source: Gene Ontology annotations
Aspect: biological process
Evidence codes: IEA electronic annotation; ISS sequence or structural similarity

Genes annotated directly (1):
- DUOX1 (dual oxidase 1): involved in, ISS; IEA

Genes annotated directly: involved in, IEA (4):
DGKQ, CITED1, VGF, PER1

Further genes annotated to more specific terms (28):
- AANAT (aralkylamine N-acetyltransferase)
- AHR (aryl hydrocarbon receptor)
- AKAP6 (A-kinase anchoring protein 6)
- AQP1 (aquaporin 1)
- AQP8 (aquaporin 8)
- AQP9 (aquaporin 9)
- CFTR (CF transmembrane conductance regulator)
- CRHBP (corticotropin releasing hormone binding protein)
- CRTC1 (CREB regulated transcription coactivator 1)
- CRTC2 (CREB regulated transcription coactivator 2)
- CRTC3 (CREB regulated transcription coactivator 3)
- DMTN (dematin actin binding protein)
- HCN1 (hyperpolarization activated cyclic nucleotide gated potassium channel 1)
- HCN2 (hyperpolarization activated cyclic nucleotide gated potassium and sodium channel 2)
- HCN3 (hyperpolarization activated cyclic nucleotide gated potassium channel 3)
- HCN4 (hyperpolarization activated cyclic nucleotide gated potassium channel 4)
- INPP5K (inositol polyphosphate-5-phosphatase K)
- ITPR2 (inositol 1,4,5-trisphosphate receptor type 2)
- KCNQ1 (potassium voltage-gated channel subfamily Q member 1)
- LOC119864477 (CREB-regulated transcription coactivator 3-like)
- PDE2A (phosphodiesterase 2A)
- PKD2 (polycystin 2, transient receptor potential cation channel)
- RAP1A (RAP1A, member of RAS oncogene family)
- RAPGEF2 (Rap guanine nucleotide exchange factor 2)
- RAPGEF3 (Rap guanine nucleotide exchange factor 3)
- SLC5A5 (solute carrier family 5 member 5)
- WT1 (WT1 transcription factor)
- ZFP36L1 (ZFP36 ring finger protein like 1)

GO term: response to cAMP
Any process that results in a change in state or activity of a cell or an organism (in terms of movement, secretion, enzyme production, gene expression, etc.) as a result of a cAMP (cyclic AMP, adenosine 3',5'-cyclophosphate) stimulus.
Identifier: GO:0051591
Synonyms: response to 3',5' cAMP; response to 3',5'-cAMP; response to adenosine 3',5'-cyclophosphate; response to cyclic AMP
Parent terms: is a response to purine-containing compound; is a response to organophosphorus; is a response to oxygen-containing compound
Child terms with annotated genes: cellular response to cAMP (28)
